Relations of Homo sapiens NDUFV1-DT in MSigDB transcription factor motif sets, through Pathway Commons

NDUFV1-DT has its expression controlled by E4F1; PITX2; VDR.